GO term: oxidoreductase activity
Species: Schizosaccharomyces pombe
Database: Gene Ontology annotations
Description: Catalysis of an oxidation-reduction (redox) reaction, a reversible chemical reaction in which the oxidation state of an atom or atoms within a molecule is altered. One substrate acts as a hydrogen or electron donor and becomes oxidized, while the other acts as hydrogen or electron acceptor and becomes reduced.
Identifier: GO:0016491
Synonyms: redox activity
Parent terms: is a catalytic activity
Child terms with annotated genes: monooxygenase activity (11); steroid dehydrogenase activity (4); oxidoreductase activity, acting on CH-OH group of donors (69); oxidoreductase activity, acting on the CH-CH group of donors (20); oxidoreductase activity, acting on the CH-NH2 group of donors (8); oxidoreductase activity, acting on the CH-NH group of donors (17); oxidoreductase activity, acting on NAD(P)H (19); oxidoreductase activity, acting on other nitrogenous compounds as donors (1); oxidoreductase activity, acting on a sulfur group of donors (32); oxidoreductase activity, acting on a heme group of donors (11); oxidoreductase activity, acting on diphenols and related substances as donors (7); oxidoreductase activity, acting on peroxide as acceptor (7); oxidoreductase activity, acting on hydrogen as donor (1); oxidoreductase activity, acting on single donors with incorporation of molecular oxygen (3); oxidoreductase activity, acting on paired donors, with incorporation or reduction of molecular oxygen (30); oxidoreductase activity, acting on superoxide radicals as acceptor (4); oxidoreductase activity, acting on metal ions (6); oxidoreductase activity, acting on CH or CH2 groups (3); oxidoreductase activity, acting on iron-sulfur proteins as donors (2); oxidoreductase activity, acting on the aldehyde or oxo group of donors (18); oxidoreductase activity, acting on X-H and Y-H to form an X-Y bond (1); dioxygenase activity (19)
Aspect: molecular function
Evidence codes: IBA biological aspect of ancestor; IDA direct assay; IEA electronic annotation; ISM sequence model; ISO sequence orthology

Genes annotated directly (2):
- plr1 (pyridoxal reductase Plr1): enables, IDA PMID:10438489
- SPOM_SPBC115.03 (gfo/idh/mocA family oxidoreductase): enables, ISO

Genes annotated directly: enables, IEA (72):
adh1, adh4, adh8, adi1, aif1, atd1, atd2, atd3, bcp1, but1, ccr1, cob1, coq12, cox2, dld1, etr1, fap1, fap2, fio1, fmd1, fmd3, frp1, frp2, gdh1, gdh2,
gld1, glt1, gua1, hem14, hom6, ilv5, mdh1, obr1, osm1, pgr1, pmp20, pro1, put2, sdh1, sdh2, sir1, SPBC460.04c, SPOM_SPAC11E3.12, SPOM_SPAC1783.01, SPOM_SPAC186.08C, SPOM_SPAC19G12.09, SPOM_SPAC25B8.18, SPOM_SPAC26F1.07, SPOM_SPAC2E1P3.01, SPOM_SPAC2F3.05C,
SPOM_SPAP11E10.01, SPOM_SPAP32A8.02, SPOM_SPAPB1A11.03, SPOM_SPBC12C2.03C, SPOM_SPBC16A3.02C, SPOM_SPBC1709.16C, SPOM_SPBC215.11C, SPOM_SPBC21C3.15C, SPOM_SPBC23G7.10C, SPOM_SPBC28F2.05C, SPOM_SPBC337.11, SPOM_SPBC8E4.04, SPOM_SPCC4B3.06C, ssd1, ssd2, suc22, tms1, tpx1, trr1, xan1, yhb1, zta1

Genes annotated directly: enables, IEA; IBA (13):
met10, fmd2, ndi1, cbr1, lsd1, lsd2, cyc2, nde1, SPOM_SPAC5H10.10, SPOM_SPAC5H10.04, SPOM_SPAPB24D3.08C, tah18, arh1

Genes annotated directly: enables, IBA (18):
alo1, coq6, erg11, erg5, mug72, osr1, rip1, SPOM_SPAC186.02C, SPOM_SPAC186.07C, SPOM_SPAC24B11.07C, SPOM_SPAC521.03, SPOM_SPAC9.08C, SPOM_SPBC106.03, SPOM_SPCC162.03, SPOM_SPCC24B10.20, SPOM_SPCC663.08C, SPOM_SPCC663.09C, SPOM_SPCC757.02C

Genes annotated directly: enables, ISM (8):
pbr1 SPOM_SPAC750.01 SPOM_SPAC977.14C SPOM_SPBC1348.09 SPOM_SPBC16H5.14C SPOM_SPBC21B10.08C SPOM_SPCC736.13 SPOM_SPCP31B10.02

Further genes annotated to more specific terms (163):
met9, pdi2, erv1, grx1, met16, ctt1, gor2, ero12, erg4, nar1, cox13, SPOM_SPCC1450.15, SPOM_SPAC513.07, fas2, tdh1, SPOM_SPCC594.04C, SPOM_SPCC330.03C, trx1, SPOM_SPAC1F12.10C, dhd1, uro1, erg32, grx5, dao1, gpx1,
SPOM_SPAC4H3.08, akr7, cox4, sod2, jmj1, dus2, dsd1, SPOM_SPBC3H7.04, pdx3, egt1, erg26, SPOM_SPBC21C3.12C, lys1, SPOM_SPBC2A9.02, cyt1, gnd1, qcr7, jmj2, mpd1, dus3, aro2, dfg10, SPOM_SPAC8E11.10, grx2, cao2,
jmj3, pdi4, put1, SPOM_SPCC777.12C, SPOM_SPACUNK4.17, abh1, fxn1, cdc22, yak3, ifa38, mpo1, fmo1, zwf1, gst3, SPOM_SPCC1494.01, lid2, qcr2, hmg1, dfr1, kgd1, qcr6, gcv2, ser3, ofd1, idh1,
ayr2, ofd2, sib2, ade9, dus1, dld2, arg11, SPOM_SPBC12C2.04, mmd1, thf1, pda1, gst4, SPOM_SPBC16A3.14, erg1, etp1, cox5, his2, sod1, SPOM_SPAC3A11.11C, cox3, pro3, erv2, erg24, ole1, mae2,
hem13, grx3, mxr2, trx2, erg31, lys9, gpd1, ura3, fas1, lys3, grx4, scs7, ero11, qcr10, gut2, rib7, mia40, hmt2, idh2, pdi1, cox7, met8, srx1, cox1, gpd3,
SPOM_SPBC30D10.05C, SPOM_SPAC3C7.13C, met11, coq7, hom2, cir2, cox8, cox9, isp7, pdb1, SPOM_SPCC1739.08C, leu1, mtd1, cox12, SPOM_SPAC22A12.17C, epe1, gcd1, erg25, lys12, ayr1, idp1, gor1, sur2, tsc13, SPOM_SPAC750.08C,
cao1, txl1, cox6, aro1, jmj4, erg27, gpd2, SPOM_SPAC26H5.09C, pan5, dus4, tyr1, oar2, mxr1
